Organism: Drosophila melanogaster
Source: FlyBase phenotype annotations (phenotypic class, or the anatomical structure affected)

Genes whose perturbation gives this phenotype (61):
- Ata: Ata<1>
- f (forked): f<36a> PMID:12070612
- Trf2 (TATA box binding protein-related factor 2): Trf2<P1> PMID:17015475
- Diap1 (Death-associated inhibitor of apoptosis 1): Diap1<th-1> PMID:15464574; Diap1<th-1> PMID:8548811; Diap1<th-1> PMID:16887831; 1 more
- ex (expanded): ex<e1> PMID:8269855
- ck (crinkled): ck<TE35BC> PMID:2123463; ck<13> PMID:15579689
- sbb (scribbler): sbb<6> (somatic clone) PMID:16624911
- obk (obake): obk<1> (increased number) PMID:15009124; obk<1> (increased number) PMID:11806638
- fry (furry): fry<7> PMID:11526084; fry<02240> PMID:12070612; fry<02240> PMID:11526084
- Dronc (Death regulator Nedd2-like caspase): Dronc<I24> PMID:17464325
- rno (rhinoceros): rno<2> (somatic clone) PMID:14704181
- tgo (tango): tgo<1> (somatic clone) PMID:10433921; tgo<5> (somatic clone) PMID:10433921
- Abd-B (Abdominal B): Abd-B<m.hs> PMID:8105875; Abd-B<r.hs> PMID:8105875; Abd-B<unspecified> (cell autonomous, ectopic, somatic clone) PMID:11152632
- nompC (no mechanoreceptor potential C): nompC<2> PMID:12642657
- mxc (multi sex combs): mxc<SO> PMID:9691040; mxc<22a-6> PMID:9691040
- stout (strung out): stout<TA181> PMID:9832527; stout<UA104> PMID:9832527
- Su(z)2 (Suppressor of zeste 2): Su(z)2<Arp1> PMID:8313990; Su(z)2<Arp1>; Su(z)2<Arp1> PMID:1905661; 1 more
- ct (cut): ct<C145> (somatic clone) PMID:18820445
- exd (extradenticle): exd<EM5> (somatic clone) PMID:8582279; exd<1> PMID:8582279; exd<EM5> PMID:8582279; 1 more
- csw (corkscrew): csw<LE120> PMID:8948575; csw<5> PMID:8948575
- Scr (Sex combs reduced): Scr<αTub84B.PP> PMID:9362475; Scr<hs.PP> PMID:9362475; Scr<unspecified> PMID:11566098; 2 more
- tilB (touch insensitive larva B): tilB<2> PMID:12642657; tilB<2> PMID:15623551
- crm (cramped): crm<sa> PMID:5713611; crm<swa>; crm<5> PMID:4624778; 7 more
- Poxn (Pox neuro): Poxn<70> PMID:11277402
- Antp (Antennapedia): Antp<hs.PHTA> PMID:9449463; Antp<73b> PMID:15454535; Antp<Ns> PMID:15454535; 1 more
- Drice (Death related ICE-like caspase): Drice<Δ1> PMID:16887831
- Bsb (Blunt short bristle): Bsb<2> PMID:12070612
- tsh (teashirt): tsh<Fe> PMID:9860999; tsh<DMR.PP> PMID:9860999
- M(3)80 (Minute (3) 80): M(3)80<1> (heat sensitive) PMID:6795082
- trx (trithorax): trx<Z11> PMID:10224264; trx<3> PMID:10224264
- Thar: Thar<2> PMID:17248988; Thar<1> PMID:17249041; Thar<1> PMID:17248988
- sta (stubarista): sta<1> PMID:7916731
- ken (ken and barbie): ken<1> PMID:14518006; ken<ok> PMID:14518006
- Lim1 (LIM homeobox 1): Lim1<R2.3> PMID:11076760; Lim1<E9> (somatic clone - tissue specific) PMID:38957438; Lim1<7B2> PMID:11003832
- pb (proboscipedia): pb<hs.PB> PMID:7882980; pb<hs.PB> PMID:9449463; pb<hs.PB> PMID:9178011; 1 more
- nompA (no mechanoreceptor potential A): nompA<2> PMID:15623551; nompA<2> PMID:12642657
- trc (tricornered): trc<S066917a> PMID:12070612; trc<8> PMID:12070612
- sn (singed): sn<3> PMID:12070612
- lab (labial): lab<hs.PH> PMID:9449463
- fj (four-jointed): fj<unspecified>
- al (aristaless): al<unspecified> PMID:12070612; al<ice> PMID:16624911; al<ice> PMID:8104704; 4 more
- sona (sol narae): sona<13> PMID:27535473
- Asx (Additional sex combs): Asx<ku256> (somatic clone) PMID:17654717
- ss (spineless): ss<aF> (cold sensitive); ss<ax>; ss<a>; 19 more
- dfa (deformed antennae): dfa<1>
- mor (moira): mor<unspecified> (somatic clone) PMID:9256357
- art (aristatarsia): art<1>
- Antp::Scr: Antp::Scr<ASHC.hs> (heat sensitive) PMID:7900989; Antp::Scr<G26.hs> PMID:8101003; Antp::Scr<G21> PMID:1976044; 5 more
- sha (shavenoid): sha<unspecified> PMID:12070612; sha<VB13> (heat sensitive) PMID:12070612; sha<VAI51> PMID:12070612
- RpS10b (Ribosomal protein S10b): RpS10b<1> PMID:16576931
- y (yellow): y<TD5> PMID:16452506; y<bl> PMID:16272418; y<a77> PMID:16272418; 6 more
- thic (thickened aristae): thic<1>
- ey (eyeless): ey<JD> PMID:12490563
- wtl (weltlike): wtl<1>
- Dll (Distal-less): Dll<17> (somatic clone) PMID:9303541; Dll<1> (cold sensitive) PMID:28305467; Dll<3> (proximal) PMID:10603339; 6 more
- eor (extra organs): eor<1>; eor<6> PMID:4204880; eor<6>; 1 more
- C15 (C15): C15<2> PMID:15680373; C15<1> PMID:15680373; C15<3> PMID:15680373; 1 more
- Gug (Grunge): Gug<35> (somatic clone) PMID:16624911; Gug<Eal15> (somatic clone) PMID:16624911
- dpp (decapentaplegic): dpp<d2> PMID:6804094; dpp<d19> PMID:6804094
- btv (beethoven): btv<1> PMID:12642657; btv<1> PMID:15623551
- lawc: lawc<unspecified> PMID:10867882; lawc<p1> PMID:10388823; lawc<p1>; 2 more

Further genes annotated to more specific terms (2):
ovo, fz

Phenotype: arista
Highly specialized, slender sixth segment of the antenna covered in bristle-like outgrowths known as laterals. It extends laterally from the dorsal region of the third segment of the antenna.
Identifier: FBbt:00004519
Synonyms: antennal segment 6
Parent terms: is a segment of antenna
Child terms with annotated genes: arista lateral (6); arista central core (1)
